glutathione hydrolase complex
Candida albicans SC5314, Gene Ontology annotations

Enzyme complex that in S. cerevisiae has components Dug2/Dug3 and is able to catalyze the cleavage of glutathione into glutamate and Cys-Gly.

Identifier: GO:0061672
Synonyms: gamma-glutamyltranspeptidase complex; glutathionase complex
Parent terms: is a peptidase complex
Aspect: cellular component
Evidence codes: IBA biological aspect of ancestor

Genes annotated directly (1):
- DUG3 (glutamine amidotransferase subunit): part of, IBA
